# transcription factor binding

Organism: Candida parapsilosis CDC317
Source: Gene Ontology annotations
Aspect: molecular function
Evidence codes: IEA electronic annotation

Binding to a transcription factor, a protein required to initiate or regulate transcription.

Genes annotated directly (1):
- POL5 (DNA-directed DNA polymerase): enables, IEA

Further genes annotated to more specific terms (2):
SUA71, TAF145

Identifier: GO:0008134
Synonyms: TF binding
Parent terms: is a protein binding
Child terms with annotated genes: general transcription initiation factor binding (2)
